GO term: lysophospholipid translocation
Species: Homo sapiens
Database: Gene Ontology annotations
Description: The movement of a lysophospholipid molecule from one leaflet of a membrane bilayer to the opposite leaflet.
Identifier: GO:0140329
Parent terms: is a phospholipid translocation; is a lysophospholipid transport
Aspect: biological process
Evidence codes: IBA biological aspect of ancestor; IMP mutant phenotype

Genes annotated directly (1):
- MFSD2A (MFSD2 lysolipid transporter A, lysophospholipid): involved in, IMP PMID:26005865; IBA
